Organism: Sus scrofa
Source: Gene Ontology annotations
Aspect: biological process
Evidence codes: ISS sequence or structural similarity

Genes annotated directly (1):
- LRP11 (LDL receptor related protein 11): involved in, ISS (occurs in amygdala)

Further genes annotated to more specific terms (19):
MAPK8IP2, SCN11A, SCN10A, RET, ATAT1, SLC45A4, LPAR5, A0A287AG14, PRKCG, UCN, UCN2, MTOR, DEAF1, HTR1A, TMEM45B, CRH, CRHR1, MDK, HTR2C

GO term: multicellular organismal response to stress
Any process that results in a change in state or activity of a multicellular organism (in terms of movement, secretion, enzyme production, gene expression, etc.) as a result of a stimulus indicating the organism is under stress. The stress is usually, but not necessarily, exogenous (e.g. temperature, humidity, ionizing radiation).
Identifier: GO:0033555
Parent terms: is a response to stress; is a multicellular organismal process
Child terms with annotated genes: fear response (7); response to pain (9); general adaptation syndrome (4)
